# Pulmonary arterial hypertension

Organism: Mus musculus
Source: miEAA, MNDR precursor

microRNAs (1):
- mmu-mir-25
